Organism: Homo sapiens
Source: miRecords validated targets

Validated targets (2):
- ZEB2 (zinc finger E-box binding homeobox 2): PMID 18381893
- ZEB1 (zinc finger E-box binding homeobox 1): PMID 18381893

microRNA: miR-200
